Disease: neurodevelopmental disorder with intellectual, visual, and language impairment
Species: Xenopus laevis
Database: Alliance of Genome Resources disease annotations
Description: An autosomal dominant intellectual developmental disorder that is characterized by these cardinal features as well as motor delay, seizures, microcephaly, and dysmorphic features and that has material basis in heterozygous mutation in the PIP5K1C gene on chromosome 19p13.
Identifier: DOID:0081466
Parent terms: is a autosomal dominant intellectual developmental disorder
Evidence codes: IEA electronic annotation

Associated genes (2):
- pip5k1c.L (phosphatidylinositol-4-phosphate 5-kinase, type I, gamma L homeolog): implicated via orthology, IEA based on PIP5K1C (Hsa)
- pip5k1c.S (phosphatidylinositol-4-phosphate 5-kinase, type I, gamma S homeolog): implicated via orthology, IEA based on PIP5K1C (Hsa)
